Organism: Homo sapiens
Source: Enrichr library GeneSigDB
Set type: gene signatures transcribed from tables of published papers
Resource: https://pubmed.ncbi.nlm.nih.gov/22110038/

Genes (89):
ABCC3 ACVRL1 ANGPT1 ANXA2 AXL CALM2 CALR CANX CD63 CD68 CFLAR CNNM2 CNOT2 CSF1 CSF2 CXCR4 CYB561D2 DAD1 DBI DDX18 DKC1 EDF1 EEF1A1 EIF4G2 EPO
EPOR FGFR3 FKBP2 FLT3LG FOS FOXK2 FST FZR1 GAPDH GSTM4 HAX1 HCLS1 HSF1 HSP90B1 HSPA5 HSPE1 IFITM1 ISG20 JUN JUND KATNB1 KIR2DL4 KPNA4 KRT8 LDHB
LIFR LY96 MCL1 MSI1 NACA NFKBIA NPRL2 PAK3 PFDN5 PIM2 PSMA2 PSMB1 PSME2 RAD51 RAN RELB RHOD RPS27A S100A4 SKIL SMARCA4 SSR4 TERT TMC6 TNFRSF17
TRIM32 UBE2L3 UCHL1 UQCR11 USF2 USP22 USP9X VAMP5 VAV2 WDR46 XBP1 XRCC5 ZC3H12D ZNF91

Set: 12969976-Table1
Study: PMID:12969976
